Gene list: shared
Species: Homo sapiens
Database: Harmonizome dataset GeneRIF Biological Term Annotations
Set type: biological term
Association: gene-biological term associations from literature-supported statements describing functions of genes
Measurement: association by literature curation

Genes (295):
PACRG MPV17 IL21 TNFAIP3 GSTM1 PPARG RLS4 NOTCH3 ARRB1 RGS1 NPAT KCTD18 MET PLCE1 IDH2 ETS2 PTEN FOXP3 CLEC4A IDH3G GTF2B ERCC8 IGF2BP2 CCL2 DUOX2
PMEL CTNND1 LCE3C COMT LCE3B CRYBB1 CTLA4 SOD1 LRRTM2 SCGN HLA-DQB1 ATG16L1 IL12RB1 NPSR1 MFN2 CHRNA5 CRYGD ERG MSR1 MAPT CASP8AP2 PRKN DFNY1 CDKN2A SPATS2L
CX3CR1 STAT4 NOX4 DEFA5 TNF MTHFR MAOA EDA C1QTNF3 FAM167A HSPB6 SPDEF JAZF1 HAVCR2 EP300 IGHV4-59 ADNP ATF6 MBL2 CEBPA FOXA1 CHRNB4 HSPA6 ARRB2 LRRK2
TAP1 GON4L SPP1 KMT2A BRCA1 IL4 PTPRS TRB GHSR ITIH1 BRCA2 CCS ORM2 IFITM1 PRDX1 BIN1 VEGFA CALR ZFP57 THRA OGT WRN TRAF1 TRAF3IP2 MIR3148
NTRK1 DGKH IFIH1 TNFSF13B FOXE1 TNFRSF6B CLN3 TBP RARA CREBBP IL2 CNTNAP2 HTR2A FCGR3A DNM2 TNFRSF14 LRRTM1 HCFC1 PPOX IDH3B TNKS SPI1 MICA KLC1 IL1B
CHRNA3 SNCA DHX58 TPH1 VLDLR BLK PABPN1 TGFB2 CNGA3 MXI1 CRP ADIPOQ APOH MYO5B HLA-DRB4 HBA2 IDH1 IL23A GLIPR1 EXT1 ABCA12 TERC DRD4 UBE2L3 TACR1
MYC TCF7L2 ALOX15 DEFB4A FN1 VAV3 GRN CLN6 DLL4 HLA-A ZBTB16 PRMT1 HLA-B SLC2A10 FMNL3 C3AR1 IL4R TAP2 STARD3 LGALS1 TERT IFNA1 PRICKLE2 JAK3 HEXB
DEK VSX2 JAK2 SLC28A3 SRY TLR2 TCF4 VCL MYP13 CD40 NTN1 HLA-DPB1 CFH TP53 VHL PTPN11 ZNF154 CASP8 APOE CXCL13 IGHV1-69 RIGI STARD3NL SHOX CD44
PQBP1 GJB2 DSPP FTO OPRK1 ELANE YY1 EXT3 NRG1 PSEN1 UGT1A SLC23A2 POMC ATP2A2 IL13RA1 DUOX1 APCS SRC DDB2 RAC2 MECP2 CFTR YES1 NR3C1 STMN2
MTMR3 TRARG1 AKT1 STOX1 SIRT2 KPNA2 SLC9A1 EXT2 TLR7 ASIC1 PXK STMN3 AR HLA-C EGFR DPY30 NFKBIL1 WDR5 DYNC1H1 HLA-DRB1 EPHB3 TWNK ACOX2 PKP2 LILRB1
COCH EPHA2 AMER1 PDCD1 MEN1 CIITA PROK1 HFM1 HSPA8 ICOS THADA APOA1 ADH7 SYT1 ENO1 CHGA IL13 VAV2 SMAD4 DRD3 ISCU LEP EDEM1 BDNF RET
PADI4 RUNX1 AMACR IL17A PTPN22 MYT1L G6PC2 STH ASH2L PTK2B LIPA IL10 SMARCB1 IDH3A CDC73 EFNA1 STAT3 NGFR KLC2 PCID2
